microRNA set: glomerular filtration (GO:0003094)
Species: Mus musculus
Database: miEAA, GO Annotations indirect mature

microRNAs (45):
- mmu-miR-3110-5p
- mmu-miR-377-3p
- mmu-miR-684
- mmu-miR-409-3p
- mmu-miR-5104
- mmu-miR-1199-5p
- mmu-miR-675-3p
- mmu-miR-3073a-5p
- mmu-miR-1264-3p
- mmu-miR-292a-5p
- mmu-miR-496a-3p
- mmu-miR-181a-5p
- mmu-miR-706
- mmu-miR-342-3p
- mmu-miR-3076-5p
- mmu-miR-532-3p
- mmu-miR-1933-3p
- mmu-miR-3103-3p
- mmu-miR-669e-5p
- mmu-miR-1971
- mmu-miR-218-5p
- mmu-miR-124-3p
- mmu-miR-324-3p
- mmu-miR-331-3p
- mmu-miR-190a-5p
- mmu-miR-486a-5p
- mmu-miR-1981-5p
- mmu-miR-486b-5p
- mmu-miR-431-5p
- mmu-miR-3087-3p
- mmu-miR-3470a
- mmu-miR-5125
- mmu-miR-3074-2-3p
- mmu-miR-1897-3p
- mmu-miR-17-5p
- mmu-miR-297a-5p
- mmu-miR-466f-3p
- mmu-miR-703
- mmu-miR-712-5p
- mmu-miR-541-5p
- mmu-miR-301b-3p
- mmu-miR-1927
- mmu-miR-328-3p
- mmu-miR-677-5p
- mmu-miR-290a-5p
